RAF1 human kinase ARCHS4 coexpression
Homo sapiens, Enrichr library ARCHS4 Kinases Coexp

Set type: genes whose expression correlates most with the named gene across public RNA-seq samples
Resource: http://amp.pharm.mssm.edu/archs4

Genes (299):
ABCA7 ABTB1 AC018755.18 AC093162.5 AC138035.3 ACSL1 ADAM8 ADAR ADGRE2 ADGRE3 ADGRE5 ADGRG3 AGO4 AKNA ALOX5 AMPD2 ANAPC2 ANKRD13A AP5B1 APOBEC3A AQP9 ARAP1 ARAP3 ARFGAP2 ARHGAP25
ARHGAP27 ARHGAP30 ARHGAP4 ARHGAP45 ARHGAP9 ARHGEF1 ARRB2 ATG16L2 ATG2A BCL6 C10orf105 C19orf38 C5AR1 CARMIL2 CASP8 CCDC69 CCDC88B CCR3 CD300LB CDC42SE1 CEACAM3 CFP CHST15 CLEC12B CLEC4E
CLEC7A CORO1A CPPED1 CPSF7 CSF2RB CSF3R CSK CTD-3088G3.8 CTDSP1 CTDSP2 CTSS CXCR1 CXCR2 CYBC1 CYP4F3 CYTH1 CYTH4 DCAF1 DCAF15 DCAF8 DENND3 DENND4B DHX34 DNM2 DOCK8
DOK3 DYSF EFHD2 EHBP1L1 EIF2B5 ELL EVI2B FAM157A FAM53B FCGR3A FCGR3B FFAR2 FGD3 FGR FKBP8 FLOT2 FMNL1 FOXO4 FPR1 FPR2 FRAT1 FRAT2 FZR1 GAB2 GCA
GLT1D1 GMIP GNAI2 GNB2 GPSM3 GRK2 GRK6 HCG27 HCK HCLS1 HDAC5 HLA-B HLA-C HLA-E ICAM3 IGF2R IL17RA IL1R2 IL6R IMPDH1 IQSEC1 ISY1-RAB43 ITGAX ITPRIP JAML
KDM2A KDM3B KDM5C KDM6B KLF13 LCP1 LDB1 LILRA1 LILRA2 LILRA6 LILRB3 LIMK2 LLNLF-173C4.2 LRCH4 LRP10 LRRC25 LRRK2 LYN MAML1 MAN2A2 MAP3K3 MAPK14 MAPKAPK2 MBD6 MBOAT7
MCL1 MED25 MEF2D MEFV MEGF9 MFN2 MKNK2 MMP25 MNDA MOB3A MSL1 MSRB1 MXD1 MYO1F MYO9B NADK NBEAL2 NCF1 NCF1B NCF1C NCF2 NCF4 NFAM1 NIBAN1 NLRC4
NLRP12 NLRP6 NOD2 OR52K3P P2RY13 PACS1 PADI2 PBX2 PHC2 PHOSPHO1 PIK3CD PKN1 PLBD1 PLCB2 PLEKHG3 PLXNC1 POU5F1P3 PPM1F PPM1M PPP1R18 PPP6R2 PREX1 PRKACA PRMT2IP PROK2
PSTPIP1 PTAFR PXN R3HDM4 RAPGEF1 RARA RASGRP4 RASSF2 RASSF3 RELT RGL2 RGS14 RIPOR2 RNF10 RNF149 RNF166 RNPEPL1 RP1-229K20.5 RP11-120K18.3 RP11-206L10.2 RP11-34P13.15 RP11-34P13.16 RP11-47G11.2 RP4-669L17.8 RPS6KA1
RXRA S1PR4 SBNO2 SEC14L1 SECTM1 SEMA4D SH3BP2 SH3BP5L SHKBP1 SIGLEC5 SIGLEC9 SIRPB1 SIRPB2 SLC11A1 SLC12A6 SLC12A9 SLC45A4 SLC6A6 SMAP2 SMCHD1 SMG5 SORL1 SPI1 SSH2 STAT5B
STAT6 STK40 SUN2 TBC1D14 TCIRG1 TFEB THEMIS2 TLR1 TLR2 TLR4 TLR6 TLR8 TMEM154 TMEM164 TMEM71 TNFRSF10C TRANK1 TRAPPC14 TREM1 TREML3P TREML4 TRIM25 TRPC4AP TXNIP TYK2
UBA7 UBAP1 ULK1 UPF1 USP15 USP19 VASP VAV1 VNN2 VSIR WAS WASH2P WDTC1 WIPF1 XPO6 YPEL3 ZBTB7B ZDHHC18 ZNF467 ZNF592 ZNF646 ZNF710 ZNF876P ZYX
